Organism: Saccharomyces cerevisiae S288C
Source: Gene Ontology annotations
Aspect: biological process
Evidence codes: IDA direct assay; IEA electronic annotation; IMP mutant phenotype

Genes annotated directly (6):
- ADH2 (alcohol dehydrogenase ADH2): involved in, IDA PMID:3546317
- ALD4 (aldehyde dehydrogenase (NADP(+)) ALD4): involved in, IMP PMID:9675847
- PDC1 (indolepyruvate decarboxylase 1): involved in, IEA
- PDC5 (indolepyruvate decarboxylase 5): involved in, IEA
- PDC6 (indolepyruvate decarboxylase 6): involved in, IMP PMID:1744053; IEA
- SYM1: involved in, IMP PMID:15189984

Further genes annotated to more specific terms (11):
ACS1, ACS2, ADH1, ADH3, ADH4, ADH5, ALD2, ALD5, ALD6, NDE1, NDE2

GO term: ethanol metabolic process
The chemical reactions and pathways involving ethanol, CH3-CH2-OH, a colorless, water-miscible, flammable liquid produced by alcoholic fermentation.
Identifier: GO:0006067
Synonyms: ethanol metabolism
Parent terms: is a primary alcohol metabolic process
Child terms with annotated genes: ethanol catabolic process (10); pyruvate fermentation to ethanol (6)
